Phenotype: decreased cell population growth on phenylalanine nitrogen source
Species: Schizosaccharomyces pombe
Database: PomBase single-locus phenotype annotations
Description: A vegetative cell population growth phenotype in which cell growth is decreased relative to normal in a medium containing L-phenylalanine as the nitrogen source.
Identifier: FYPO:0007726
Synonyms: decreased vegetative cell growth on phenylalanine nitrogen source
Parent terms: is a decreased vegetative cell population growth

Genes whose perturbation gives this phenotype (12):
- SPOM_SPNCRNA.1559 (ncRNA): SPNCRNA.1559+ (wild_type, Overexpression, cell growth assay) PMID:34984977
- SPOM_SPNCRNA.352 (ncRNA): SPNCRNA.352+ (wild_type, Overexpression, cell growth assay) PMID:34984977
- sst4 (ESCRT 0 complex subunit sst4): sst4delta (deletion, cell growth assay) PMID:33788833
- vps35 (retromer complex subunit Vps35): vps35delta (deletion, cell growth assay) PMID:33788833
- SPOM_SPNCRNA.1624 (ncRNA): SPNCRNA.1624(15-1422) (partial_nucleotide_deletion, Overexpression, cell growth assay) PMID:34984977
- SPOM_SPNCRNA.524 (ncRNA): SPNCRNA.524+ (wild_type, Overexpression, cell growth assay) PMID:34984977
- SPOM_SPNCRNA.1130 (ncRNA): SPNCRNA.1130+ (wild_type, Overexpression, cell growth assay) PMID:34984977
- fsv1 (SNARE Stx8): fsv1delta (deletion, cell growth assay) PMID:33788833
- SPOM_SPNCRNA.335 (ncRNA): SPNCRNA.335+ (wild_type, Overexpression, cell growth assay) PMID:34984977
- SPOM_SPNCRNA.1154 (ncRNA): SPNCRNA.1154+ (wild_type, Overexpression, cell growth assay) PMID:34984977
- aal1 (ncRNA): aal1+ (wild_type, Overexpression, cell growth assay) PMID:34984977
- SPOM_SPNCRNA.900 (ncRNA): SPNCRNA.900+ (wild_type, Overexpression, cell growth assay) PMID:34984977
